response to tetrachloromethane
Mus musculus, Gene Ontology annotations

Any process that results in a change in state or activity of a cell or an organism (in terms of movement, secretion, enzyme production, gene expression, etc.) as a result of a tetrachloromethane stimulus.

Identifier: GO:1904772
Synonyms: response to carbon tetrachloride; response to CCL4
Parent terms: is a response to chemical
Aspect: biological process
Evidence codes: IEA electronic annotation; IGI genetic interaction; IMP mutant phenotype

Genes annotated directly (5):
- Fabp1 (fatty acid binding protein 1, liver): acts upstream of or within, IMP PMID:30576225
- Igf2r (insulin-like growth factor 2 receptor): involved in, IEA
- Ezh2 (enhancer of zeste 2 polycomb repressive complex 2 subunit): acts upstream of or within, IGI with Ezh1 PMID:25477280 | involved in, IEA
- Ezh1 (enhancer of zeste 1 polycomb repressive complex 2 subunit): acts upstream of or within, IGI with Ezh2 PMID:25477280 | involved in, IEA
- Cpt1a (carnitine palmitoyltransferase 1a, liver): involved in, IEA
